Organism: Drosophila melanogaster
Source: Alliance of Genome Resources curated wild-type expression

Genes expressed here (1):
- ple (pale): (adult stage, in situ reporter) PMID:21206762; (adult stage, in situ reporter) PMID:27618265

Further genes annotated to more specific terms (49):
hec, Pka-R2, Gprk2, fru, 14-3-3zeta, dpr10, DCP2, gish, Fas2, Mef2, yin, dlg1, nemy, Dop1R2, amn, Rdl, drl, for, DAT, VGlut, Ir68a, scrib, Optix, Slob, lilli,
scb, drk, Drl-2, Pka-C1, Tab2, rsh, Eaat2, ChAT, ey, Delta, lncRNA:let7C, Oamb, Nmdar1, Ent2, mir-let7, neur, trio, Sema1a, TER94, orb2, prt, Nrg, 14-3-3epsilon, rut

Structure: vertical lobe of adult mushroom body
Bundle of Kenyon cell projections in the adult mushroom body that arises from the anterior end of the pedunculus (at the pedunculus divide) and projects dorsally (Ito et al., 2014).
Identifier: FBbt:00015407
Synonyms: adult dorsal lobe; dorsal lobe of adult mushroom body; vertical branch of adult mushroom body
Parent terms: is a mushroom body vertical lobe; part of lobe system of adult mushroom body
Child terms with annotated genes: adult mushroom body alpha'-lobe (12); adult mushroom body alpha-lobe (47)
